Schistosoma haematobium: curated Gene Ontology annotations
Source: UniProt-GOA
Evidence codes: EXP inferred from experiment

plasma membrane (cellular component, GO:0005886)
- TOR (Tetraspanning orphan receptor): located in, EXP PMID:10366712

glutathione transferase activity (molecular function, GO:0004364)
- P30113 (Glutathione S-transferase class-mu 28 kDa isozyme): enables, EXP PMID:12939136; enables, EXP PMID:16777141
